Organism: Homo sapiens
Source: miEAA, NPInter mature

microRNAs (6):
- hsa-miR-1306-3p
- hsa-miR-202-3p
- hsa-miR-33a-3p
- hsa-miR-33b-3p
- hsa-miR-455-3p
- hsa-miR-6835-3p

microRNA set: RP11-66D17.5
